Gene list: peptidyl-serine dephosphorylation (GO:0070262)
Species: Drosophila melanogaster
Database: FlyEnrichr library GO Biological Process GeneRIF
Set type: genes linked to the term through PubMed papers that mention both

Genes (27):
- Cdk1 (Cyclin-dependent kinase 1)
- Cenp-C (Centromeric protein-C)
- cN-IIIB (cytosolic 5'-nucleotidase IIIB)
- CycG (Cyclin G)
- Dd (Dullard)
- dock (dreadlocks)
- Dscam1 (Down syndrome cell adhesion molecule 1)
- E(spl)m8-HLH (Enhancer of split m8, helix-loop-helix)
- flfl (falafel)
- Fmr1 (Fragile X messenger ribonucleoprotein 1)
- gnu (giant nuclei)
- hpo (hippo)
- InR (Insulin-like receptor)
- Mps1 (Monopolar spindle 1)
- mus101 (mutagen-sensitive 101)
- ninaE (neither inactivation nor afterpotential E)
- par-1 (par-1)
- png (pan gu)
- Pp1-87B (Protein phosphatase 1 at 87B)
- Ptp61F (Protein tyrosine phosphatase 61F)
- Ptp69D (Protein tyrosine phosphatase 69D)
- sav (salvador)
- sds22 (sds22)
- sli (slit)
- Top2 (Topoisomerase 2)
- trp (transient receptor potential)
- wdb (widerborst)
